Organism: Mus musculus
Source: Alliance of Genome Resources curated wild-type expression
Aspect: anatomical structure

Genes expressed here (31):
- Adgre1 (adhesion G protein-coupled receptor E1): (TS21, immunohistochemistry) PMID:18430230
- Cdh11 (cadherin 11): (TS19, RNA in situ) PMID:7750649
- Chrdl1 (chordin-like 1): (TS17, RNA in situ) PMID:11401399
- Col1a1 (collagen, type I, alpha 1): (TS17, RNA in situ) PMID:8785585
- Col1a2 (collagen, type I, alpha 2): (TS17, RNA in situ) PMID:8785585
- Col3a1 (collagen, type III, alpha 1): (TS20, RNA in situ) PMID:8785585
- En1 (engrailed 1): (TS15, immunohistochemistry) PMID:1680044; (TS16, immunohistochemistry) PMID:1680044; 1 more
- En2 (engrailed 2): (TS16, immunohistochemistry) PMID:1680044; (TS15, immunohistochemistry) PMID:1680044; 1 more
- Fgfr1 (fibroblast growth factor receptor 1): (TS17, RNA in situ) PMID:1315677; (TS15, RNA in situ) PMID:1315677
- Gas1 (growth arrest specific 1): (TS19, RNA in situ) PMID:11231094; (TS20, RNA in situ) PMID:11231094
- Hmgb1 (high mobility group box 1): (TS17, RNA in situ) PMID:8180479
- Hoxd1 (homeobox D1): (TS15, RNA in situ) PMID:11731253; (TS17, RNA in situ) PMID:1356009
- Id1 (inhibitor of DNA binding 1, HLH protein): (TS17, RNA in situ) PMID:8922523; (TS16, RNA in situ) PMID:1361374
- Kit (Kit proto-oncogene receptor tyrosine kinase): (TS17, immunohistochemistry) PMID:7537375; (TS19, immunohistochemistry) PMID:7537375
- Lyve1 (lymphatic vessel endothelial hyaluronan receptor 1): (TS20, immunohistochemistry) PMID:16502417; (TS20, immunohistochemistry) PMID:18430230; 3 more
- Met (met proto-oncogene, receptor tyrosine kinase): (TS15, RNA in situ) PMID:8631159
- Mki67 (antigen identified by monoclonal antibody Ki 67): (TS19, immunohistochemistry) PMID:18430230; (TS20, immunohistochemistry) PMID:18430230; 1 more
- Myf6 (myogenic factor 6): (TS15, immunohistochemistry) PMID:7929574
- Nr2f1 (nuclear receptor subfamily 2, group F, member 1): (TS16, RNA in situ) PMID:7708064
- Nr2f2 (nuclear receptor subfamily 2, group F, member 2): (TS16, RNA in situ) PMID:7708064
- Pax3 (paired box 3): (TS19, RNA in situ) PMID:8155581
- Pecam1 (platelet/endothelial cell adhesion molecule 1): (TS19, immunohistochemistry) PMID:16502417; (TS17, immunohistochemistry) PMID:18430230; 1 more
- Prox1 (prospero homeobox 1): (TS19, immunohistochemistry) PMID:16502417; (TS17, immunohistochemistry) PMID:16502417; 1 more
- Ptprc (protein tyrosine phosphatase receptor type C): (TS19, immunohistochemistry) PMID:16502417
- Sdc2 (syndecan 2): (TS20, immunohistochemistry) PMID:8187643
- Selenon (selenoprotein N): (TS17, RNA in situ) PMID:19698141
- Sim1 (single-minded family bHLH transcription factor 1): (TS17, RNA in situ) PMID:8927054; (TS15, RNA in situ) PMID:8927054
- Tcf15 (transcription factor 15): (TS15, RNA in situ) PMID:7597044
- Twist1 (twist basic helix-loop-helix transcription factor 1): (TS17, RNA in situ) PMID:7589808; (TS16, RNA in situ) PMID:8041747; 1 more
- Twist2 (twist basic helix-loop-helix transcription factor 2): (TS20, RNA in situ) PMID:7589808; (TS19, RNA in situ) PMID:7589808
- Zbtb7b (zinc finger and BTB domain containing 7B): (TS17, RNA in situ) PMID:8702912

Further genes annotated to more specific terms (3):
- Myf5 (myogenic factor 5)
- Myod1 (myogenic differentiation 1)
- Pdgfra (platelet derived growth factor receptor, alpha polypeptide)

Structure: dermatome
Identifier: EMAPA:32838
Parent terms: part of dermomyotome
Child terms with annotated genes: trunk dermatome (3); tail dermatome (2)
